Nitrendipine
Homo sapiens, Enrichr library IDG Drug Targets 2022

Set type: protein targets of a drug or compound
Resource: https://drugcentral.org/

Genes (18):
SCN1A KCNN4 ADORA2A CACNA1C CACNA1F SCN3A CACNA1S CYP2C9 CACNA1D KCNH2 CYP2C19 CACNG1 ADORA3 TTR PTAFR ADORA1 CACNA1H SCN2A
